GO term: circadian regulation of gene expression
Species: Xenopus laevis
Database: Gene Ontology annotations
Description: Any process that modulates the frequency, rate or extent of gene expression such that an expression pattern recurs with a regularity of approximately 24 hours.
Identifier: GO:0032922
Parent terms: is a circadian rhythm; is a regulation of gene expression
Aspect: biological process
Evidence codes: IEA electronic annotation; ISS sequence or structural similarity

Genes annotated directly: acts upstream of or within, IEA (5):
clock.L, clock.S, nampt.L, nampt.S, npas2.L

Genes annotated directly: acts upstream of or within, ISS (5):
egr1.L, egr1.S, hdac3.S, prmt5.S, top1.L
